RAB2B
Homo sapiens, miEAA, NPInter mature

microRNAs (19):
- hsa-miR-1264
- hsa-miR-127-3p
- hsa-miR-130b-3p
- hsa-miR-15a-3p
- hsa-miR-16-1-3p
- hsa-miR-1827
- hsa-miR-186-3p
- hsa-miR-223-3p
- hsa-miR-301b-3p
- hsa-miR-3125
- hsa-miR-3159
- hsa-miR-3166
- hsa-miR-33b-3p
- hsa-miR-4264
- hsa-miR-498-5p
- hsa-miR-502-3p
- hsa-miR-548x-3p
- hsa-miR-635
- hsa-miR-877-3p
